# regulation of hepatocyte proliferation

Organism: Mus musculus
Source: Gene Ontology annotations
Aspect: biological process
Evidence codes: IMP mutant phenotype; ISO sequence orthology

Any process that modulates the frequency, rate or extent of hepatocyte proliferation.

Genes annotated directly (4):
- Gli1 (GLI-Kruppel family member GLI1): acts upstream of or within, IMP PMID:23740243
- Sulf2 (sulfatase 2): acts upstream of or within, IMP PMID:23740243
- Plau (plasminogen activator, urokinase): involved in, ISO
- Ifng (interferon gamma): involved in, ISO

Further genes annotated to more specific terms (21):
- Cdkn2a (cyclin dependent kinase inhibitor 2A)
- Ceacam1 (CEA cell adhesion molecule 1)
- Ceacam2 (CEA cell adhesion molecule 2)
- Cflar (CASP8 and FADD-like apoptosis regulator)
- Cpb2 (carboxypeptidase B2)
- Fgf1 (fibroblast growth factor 1)
- Fgf18 (fibroblast growth factor 18)
- Hpn (hepsin)
- Il18 (interleukin 18)
- Itpr1 (inositol 1,4,5-trisphosphate receptor 1)
- Lims1 (LIM and senescent cell antigen-like domains 1)
- Lims2 (LIM and senescent cell antigen like domains 2)
- Mdk (midkine)
- Med1 (mediator complex subunit 1)
- Ptn (pleiotrophin)
- Rtn4 (reticulon 4)
- Smo (smoothened, frizzled class receptor)
- Tnf (tumor necrosis factor)
- Tnfaip3 (tumor necrosis factor, alpha-induced protein 3)
- Wnt3a (WNT family member 3A)
- Xbp1 (X-box binding protein 1)

Identifier: GO:2000345
Parent terms: is a regulation of epithelial cell proliferation
Regulates: regulates hepatocyte proliferation
Child terms with annotated genes: negative regulation of hepatocyte proliferation (7); positive regulation of hepatocyte proliferation (14)
